Organism: Homo sapiens
Source: Probes & Drugs

Targets (10):
- BCL2 (BCL2 apoptosis regulator): biochemical pActivity 6.42
- BCL2L1 (BCL2 like 1): inhibitor; biochemical pActivity 9.26; cellular pActivity 8.1
- BCL2L2 (BCL2 like 2): biochemical pActivity 7.91
- GABRA1 (gamma-aminobutyric acid type A receptor subunit alpha1): biochemical pActivity 6.1
- HRH3 (histamine receptor H3): biochemical pActivity 5.74
- HTR3A (5-hydroxytryptamine receptor 3A): biochemical pActivity 5.94
- MCL1 (MCL1 apoptosis regulator, BCL2 family member): biochemical pActivity 4.85
- OPRD1 (opioid receptor delta 1): biochemical pActivity 5.67
- SIGMAR1 (sigma receptor chaperone 1): biochemical pActivity 6.87
- TMEM97 (transmembrane protein 97): biochemical pActivity 6.09

Compound: A-1155463
